Gene set: PMC6778369-12935 2019 979 MOESM3 ESM.xlsx-Sheet1-KDM3B Knock-Down NB4 Cells Versus Scrambled Control Cells In The Presence Of ATRA
Species: Homo sapiens
Database: Enrichr library Rummagene signatures
Study: PMC6778369
Set type: gene sets mined from supplementary tables of open-access papers
Resource: https://rummagene.com/

Labelled down (1023):
ZRSR2P1, PXK, TMEM160, CLN3, GJA1, RHBDL3, ZNHIT1, BRI3, EIF3K, TLNRD1, TOMM7, BORCS6, SYNPO2, MRPL23, NHLRC3, NDUFA12, PRKD3, ORM1, LYSMD3, PPP3CA, SAMSN1, SNAI3, NFE2, PLEKHG2, PARD6G,
IL6ST, CCR3, TLK1, SLC25A22, TMPRSS4, DRAM1, PECR, TMEM205, ELOF1, ASPNAT, APBB1, PSG1, NDUFB1, GGT1, LMO2, NREP, PNPLA2, SLC15A3, BCL9L, C3AR1, MEA1, NME1, FBXL17, SLC5A3, PTGES,
PDCD10, TST, ZNF551, BAD, HPD, DIPK1B, ALCAM, TMEM150A, IFIH1, TIMP1, CRACDL, CHST7, BHLHE40, SOAT2, ITGAV, CAPG, IDH1, GPHRA, IRF2BPL, UXT, RET, FCN2, SLC7A11, DCBLD2, RASSF4,
MAGOH, RPL37, ZNF484, DNPH1, RPL18A, ZNF503, MS4A4E, MAD2L2, NDUFB10, TMSB10, HMGA2, POU2F1, CDK9, NDUFAF8, KDM3B, TBCB, SLC19A2, WDR54, HK3, APOBEC3H, NCEH1, ADGRE5, DNAJB14, UBTD1, OSM,
DDA1, STK17B, SCD, MCAT, TSPAN12, LDHAL6B, GADD45A, SNX20, UFD1, PHF23, APOBEC3D, RPL13A, SESN3, PEMT, PIGK, FXYD6P3, SP140, NLN, ERLIN1, CARNMT1, IFITM3, MELK, TMA7, FOSL2, NUCB2,
PDE6G, RASA1, CRYBG1, SRGN, POLE2, SBF2, ZYX, PRELID1, CRYBG3, B3GNT5, NCF1, APOO, LGALS1, MCAM, BAX, PADI2, FYB1, PFN1, RAD17, GGTLC2, SAMD1, SH3BGRL3, COX6A1, ACSS3, TGFBR2,
SRRT, RAB20, EIF3C, DENND1C, ITGB4, MRPL33, OSMR, SLC44A2, ZNF382, MS4A6A, BTBD3, OSBPL8, TRPM4, VAMP7, SASH3, HSPA4L, CXCR5, LIMA1, ALKBH7, RPS20, TGM3, GOLT1B, BACH2, HDC, IMPA1,
ATN1, RAB11FIP2, PSG9, PBK, TMEM106B, HMGA1, FAM241A, DIPK2A, FRG1, TMEM50B, LAMB3, SERF2, ZBTB7C, PROK2, SIGLEC5, PPP1R15A, TMEM184C, GFER, EIF4EBP1, NFKBID, NAP1L4, TEX30, NT5DC2, RARA, TENT5C,
ANKRD22, FABP6, ADCY4, LAMTOR2, AZIN1, PQBP1, ROMO1, EPX, NCF1B, TMEM72, MAN2A1, NIBAN1, SLC16A4, MRAS, PLEKHO1, WDR74, BMP2, CMTM3, TBC1D25, RUBCNL, SMG6, GPR35, APOBEC3G, MAN1A2, CORO1A,
TAF7, SUCO, OBSL1, FAM3C, ITGAM, GTF2A1, ARSB, CCDC12, TOGARAM2, RNASE2, TRIOBP, AGL, COMTD1, RNASE3, SYTL1, LGALS9C, NT5C, DAZAP2, NR2C2, BBLN, DENND1B, ROR2, FXYD6, MAFK, PSG3,
CD300LB, FEM1A, MOSPD3, ICAM1, SLC39A8, IL1B, PLD1, GLCE, SP140L, NKG7, IL2RG, MICU1, KCTD15, COPRS, MS4A6E, MMP8, CCL22, MICB, PLAG1, PPIP5K2, TMEM135, H2AC4, SLCO5A1, TPD52, FIS1,
JUN, IPCEF1, BDH1, ZBTB44, TLE1, NCF4, NAA30, EIF3CL, BRMS1, YPEL2, CCNJ, GPAT3, SMPD1, MAGEB4, ALG10B, MRPL58, SELL, LGALS12, FGD3, USP11, STRA6, ADD2, SLC2A3, WRNIP1, AKR1C3,
PLD4, FLYWCH2, PSTPIP2, TOP1MT, MGLL, PMF1-BGLAP, SOCS2, PTRH2, CDKN2D, IL13RA1, DHFR, RPS27, CNR2, GHRL, POLR2J3, UGCG, CTSS, GALNT3, ADGRE1, CDA, DAW1, SIRT2, PITPNC1, NDUFS6, HK1,
GUK1, JUND, PLA2G3, C5AR2, BAG2, COTL1, IL18RAP, RAB5IF, TOX2, S100Z, PSG4, FNIP1, RHBDF2, POGLUT1, MICA, PSG6, RPL24, CACNA2D4, SYPL1, APOBEC3B, TGM5, TET1, PMF1, CAVIN2, PPCDC,
PGAP3, CCDC106, VPS36, H2AX, SLCO3A1, PILRB, PLIN5, SLC38A1, RETN, ETS2, CCND1, GLTP, SPAG1, AMMECR1, JMY, MFSD2A, DNAJC4, CSF3R, TASL, FKBP8, PLXNB2, MANEA, KLF6, S100A4, PER1,
AIP, SMPDL3A, PDLIM7, USF2, GPHRB, ACO1, SELP, MMRN2, SIGLEC16, BAZ2B, ENAH, ARHGAP30, CARMIL2, USP46, PADI4, ANKIB1, CEACAM6, TMEM38B, MILR1, RNF38, COL2A1, LPAR2, PREX1, MAFB, ARL8A,
IGFBP6, STXBP6, SMIM35, GMFG, TRIR, TP53BP1, GPR34, HAX1, SATB1, CD164, CSTA, RPL8, MAP4K1, PSMG3, SCNM1, CEBPD, DDRGK1, R3HCC1, GPR180, ALG10, RINL, TMEM168, ARMH1, GDPD5, TESK1,
FAM171B, CCL2, ARRB2, MRPS21, TRAM2, WWP1, SLC2A14, STAR, RXRA, CFP, ANPEP, SNRPD2, ADGRV1, MRPS6, SNRPGP15, CYTIP, CYBB, RBM42, MEST, R3HDM4, MIEN1, PFKFB3, DGKA, TSPAN3, IFITM2,
RPS5, CD86, S100B, LSP1, RPS21, SAXO6, GCHFR, FGR, PM20D2, KPNA3, FAM156B, RPL18, KBTBD8, ADGRG3, C1GALT1, REEP3, ECI1, SMIM11, PRCP, FAU, MFAP4, NAPSA, FZD4, ZNF518A, MSI2,
S100A11, ZNF569, NR6A1, CFL2, MS4A3, IFITM1, PHLDA1, FUT7, CDK7, EGR1, CD37, LARGE1, ZEB1, CSRNP1, NDUFB7, FMO5, TRIB3, HIP1, RPS25, PRDX2, NEDD8, LNPEP, ITGAL, NOSIP, INSR,
AHNAK, FCER1G, ITPR1, TNFSF15, YES1, MRPL41, FMR1, POLR2J, ARHGAP25, INPP4B, IRS2, DDHD2, HS6ST1, S100A8, RNF2, CREB5, BPI, C5AR1, BRD2, CHRNA5, CD36, HARBI1, PRDX5, ZNF780B, GCNT2,
MZT2A, TMTC4, HBEGF, CSNK1G2, IQSEC1, COPE, CYSLTR1, DOK2, CD300A, PEA15, ZNF688, SLC16A7, SELENOW, STXBP4, APOL6, CD52, NAA10, TNFRSF8, GLCCI1, S1PR3, GNS, CARD19, SLC4A7, INO80D, FBP1,
GNG2, RTN4, ZRSR2, CBR1, DNAJA3, UBL5, BBC3, ZRANB3, GLIPR2, SIGLEC14, LIF, TRAPPC2L, CD101, ATP2C1, EFNB1, ATP2B4, CPXM1, PMVK, COX14, FHIP2A, B3GNT8, LDLRAD3, SIX4, ZNF654, P2RY13,
IL16, GATA6, ACBD5, BCAS3, MRPS34, RASAL3, EDF1, SERPINE2, ROCK2, ATP5MF, ATP5F1E, GRN, PTMS, SPI1, TMEM64, SNX10, FPR1, KCNH2, CD59, CYP4F3, MGAT5, PLXNA2, RHOU, KIF17, CEACAM1,
COL4A2, ATP5ME, MAGEB2, PSG8, LIN7A, PIK3R5, AKR1C1, SSBP4, CYBA, SYT11, SMIM3, BTBD19, NDRG1, SIGLEC11, ZNF268, DGUOK, DUSP5, ORM2, CLTB, OSBPL1A, UBE2S, OST4, EIF5A2, DBN1, CDC37,
LAMP2, CRISP3, PLP2, ATL3, NR4A1, IRAK1BP1, MYB, EEIG2, TNFRSF1B, RPS19, TET2, SPEG, ELK4, LRRC8C, AQP9, FNDC3B, PPP1R14B, TGFBR1, SNRPG, DDIT4, CAMP, SLC35A5, ZNRF1, TPK1, HLTF,
ZNF780A, DHRS3, NIN, DAPK2, CYTH4, H2AC8, MACC1, CEACAM7, COQ8B, RIOX2, ETV4, SLC38A2, PNKD, NCF1C, SORBS3, ZDHHC17, LTB4R, PDE6C, DVL3, MPO, FFAR4, TK2, RPS15A, MTURN, SATB2,
ADGRE2, ITPRIP, DPP7, FKBP2, RPL38, TFEC, LXN, PPFIBP1, TMEM273, NAMPT, SPAG7, EXTL2, CD70, PSRC1, KLF3, FUT4, EDEM3, CEBPB, INAVA, IFITM10, SLC40A1, BCAT1, SEMA6B, CD79A, POLR2J2,
HIPK1, FAM156A, KCNH4, PROS1, LAT2, PURB, CLIP3, TNFRSF12A, PLA2G2C, KCTD5, P2RX1, CEACAM5, RBM38, FBXO30, TPTEP2-CSNK1E, GBP5, DCHS1, BCL7C, NUBP2, CD302, ARHGAP12, RPL37AP8, CA8, MCEMP1, FLT4,
RSBN1, KDM4B, ERMP1, PAG1, LSS, RGS2, KCNQ5, NINJ1, CCDC69, OTUD4, SLC25A46, COX8A, SERPINA1, MRPL12, IRAK3, SLC26A2, PBDC1, JUNB, CABLES1, IVNS1ABP, GALNT7, TYROBP, ATP6V1F, RPS2, CRIPT,
PRF1, ZCCHC24, DGKE, CAPNS1, PLPPR2, CHSY1, TMEM212, KIF21B, RPL29, TSR2, INAFM1, MORN2, YWHAE, POPDC3, ACSF2, DBT, CCDC85B, RPS15, LRIF1, DEFB131B, SAPCD2, BACH1, HYCC2, SLC28A3, AKR1C4,
DES, MAP3K9, ZBTB41, DEFB131A, SEMA4A, FAM110B, KDM5B, GRK3, KCNE1, DPYD, CDC42EP3, EFR3A, COX6B1, JDP2, ARHGAP15, MZT2B, ITGA4, DACH1, ZDHHC2, IER5, NFATC4, LGALS9B, FTL, NEU3, IL33R,
RPS3, CTNNB1, CYP1A1, PHF7, RPS24, TENT5A, ZBTB48, CSNK1E, RPS11, TFPI, TMEM167A, FAM217B, DHFR2, AKNA, UPB1, AMPD3, GATA1, BBS2, BCL2A1, TGM2, PAM, MEI1, ETFRF1, MAGEB1, PLB1,
TCF12, ID1, SLC6A6, ALOX5AP, RPS19BP1, DIXDC1, ZNF385C, BTG2, BATF, AIDA, MLF2, EFHD2, CDH23, UQCR10, PPP1R35, ELOB, TNNI2, SLC24A4, GPX4, HOXC6, ETS1, MS4A4A, MPZ, SLC7A2, PHACTR3,
UPP1, LYST, HOMER1, NCF2, RPL27, RPL28, EPN2, GDF15, FFAR2, PKD2L1, LRFN4, TPM4, PIK3R6, GFPT1, ARHGEF1, INTS3, MBNL3, IRAG1, BMPR2, PHTF2, MATCAP2, MRPL34, CENPI, IL6R, PIM3,
TBXAS1, IER2, PSG7, NAB2, LGALS9, DESI2, DCXR, SLC35D1, NIBAN2, COL9A2, RPL11, SIGLEC10, PTPRN2, DPY19L1, FCN1, TNFSF13B, NHERF1, CD46, PTPN6, CXCR4, ECH1, GNG4, PNPLA1, SLC35F5, AGPS,
LIN28B, ADAM10, TMEM11, PRKCD, IL2RA, LPCAT1, TBKBP1, ABTB1, RGS1, EGR2, ADAMTS14, RPL32, CD48, INPP5A, PRSS57, PCK2, AIF1L, REX1BD, CCDC124, GGT3P, APOBEC3F, CHST4, TREML2, KIRREL3, PARP3,
MBLAC2, BOLA3, CSTB, NLRC4, JAML, PLK3, NUDT1, MRPL54, METTL26, SERPINB2, SEMA3A, STX11, TRPV2, GRB10, RAC3, ARF5, RPL13, HDAC9, C2CD2L, USP13, DRAP1, HES6, FUCA1, SURF2, SPRED1,
CYP26A1, ELK1, ZNF511, CRYL1, TNRC6B, CX3CR1, PDE3B, TRIM71, PLXND1, PGAP1, EGR3, SLC12A4, RBPJ, SNCG, FBXO6, MSRB1, GCLM, KIAA0513, TGFA, AAK1, SLC2A13, KAZALD1, GPR82, SEC23A, ACOT7,
GGTLC3, COX4I1, CUEDC2, PLIN4, CDKN1A, AP1S1, TNFSF10, C4BPA, ADARB1, LRG1, SAT1, SYF2, ECHDC2, UBALD2, TMEM117, CA6, RPL37A, KRABD5, ATP5F1EP2, TMEM37, AKR1C2, TMA7B, RIC1, LDHAL6A, ANKRD50,
UQCRB, FAM135A, DENR, CCDC167, VLDLR, S100A6, S100A9, RPL12, CD300LF, PSTPIP1, GGTLC1, GGT2P, SUCNR1, ATP5MJ, SHLD2, STK33, H1-10, PNRC1, ITGA5, MYG1, PCYOX1, ABI3, SLC36A4
